Organism: Homo sapiens
Source: Harmonizome dataset GO Biological Process Annotations 2023
Set type: biological process
Association: gene-biological process associations from curated gene annotations
Measurement: association by literature curation

Genes (7):
FASTK, FASTKD1, FASTKD2, FASTKD3, FASTKD4, FASTKD5, PDE12

Set: regulation of mitochondrial mRNA stability
Link: http://amigo.geneontology.org/amigo/term/GO_0044528
